# autosomal recessive limb-girdle muscular dystrophy type 2O

Organism: Xenopus laevis
Source: Alliance of Genome Resources disease annotations
Evidence codes: IEA electronic annotation

An autosomal recessive limb-girdle muscular dystrophy that has material basis in homozygous mutation in the gene encoding protein O-mannose beta-1,2-N-acetylglucosaminyltransferase (POMGNT1) on chromosome 1p34.

Associated genes (2):
- pomgnt1.S (protein O-linked mannose N-acetylglucosaminyltransferase 1 (beta 1,2-) S homeolog): implicated via orthology, IEA based on POMGNT1 (Hsa)
- pomgnt1.L (protein O-linked mannose N-acetylglucosaminyltransferase 1 (beta 1,2-) L homeolog): implicated via orthology, IEA based on POMGNT1 (Hsa)

Identifier: DOID:0110292
Synonyms: autosomal recessive limb-girdle muscular dystrophy 15; LGMD2O; LGMDR15; MDDGC3; muscular dystrophy-dystroglycanopathy (limb-girdle) type C3; muscular dystrophy-dystroglycanopathy limb-girdle POMGNT1-related
Parent terms: is a autosomal recessive limb-girdle muscular dystrophy
